Organism: Homo sapiens
Source: Enrichr library Rummagene kinases
Set type: gene sets mined from supplementary tables of open-access papers
Resource: https://rummagene.com/

Genes (16):
- AURKB (aurora kinase B)
- AURKC (aurora kinase C)
- ALK (ALK receptor tyrosine kinase)
- ARAF (A-Raf proto-oncogene, serine/threonine kinase)
- AKT1 (AKT serine/threonine kinase 1)
- BAP1 (BRCA1 associated deubiquitinase 1)
- ATR (ATR checkpoint kinase)
- AKT2 (AKT serine/threonine kinase 2)
- ATM (ATM serine/threonine kinase)
- AURKA (aurora kinase A)
- AKT3 (AKT serine/threonine kinase 3)
- ASXL1 (ASXL transcriptional regulator 1)
- ABL2 (ABL proto-oncogene 2, non-receptor tyrosine kinase)
- AXL (AXL receptor tyrosine kinase)
- AR (androgen receptor)
- APC (APC regulator of Wnt signaling pathway)

Gene list: PMC7054255-41416 2019 713 MOESM1 ESM.docx-0-ABL1 ABL1
Study: PMC7054255
